Gene set: negative regulation of Wnt signaling pathway (GO:0030178)
Species: Caenorhabditis elegans
Database: WormEnrichr library Coexpression Predicted GO Biological Process 2018
Set type: genes predicted for the term from their co-expression with genes already linked to it

Genes (190):
aat-3, afd-1, ajm-1, alg-1, alg-2, apa-2, ast-1, atf-2, atg-2, atg-4.1, B0198.3, bbs-2, C56G2.4, cam-1, cbp-1, cdc-25.2, cdh-3, cdh-4, ced-11, ceh-20, ceh-22, ceh-27, ceh-31, ceh-34, ceh-36,
ceh-37, ceh-6, ces-1, cfz-2, chd-3, che-2, cht-1, clec-78, cls-3, cnd-1, cnt-2, coh-1, col-76, crb-1, cst-1, cwn-1, cyd-1, daf-19, daf-3, ddr-1, dep-1, dgn-1, dlg-1, dma-1, dpy-22,
dpy-27, dsh-1, dyf-1, dys-1, ebax-1, ebp-1, efn-4, egl-27, egl-30, egl-38, egl-46, ehn-3, elks-1, elt-1, epc-1, epg-7, erd-2.1, ergi-1, eya-1, F14B4.1, F47G4.4, fkh-2, fmi-1, fox-1, gap-2,
gei-4, gex-2, grdn-1, ham-1, hbl-1, hch-1, hlb-1, hlh-13, hlh-14, hlh-6, hmg-1.2, hst-3.2, jac-1, jmjd-3.1, kal-1, lad-2, ldb-1, let-19, let-418, let-526, lgl-1, lim-7, lin-17, lin-59, lin-66,
lit-1, lrch-1, lrk-1, lsy-2, mab-20, mab-21, madd-2, magi-1, mec-8, mel-11, mig-10, mig-13, mig-15, mks-3, mls-2, mps-2, myrf-2, nab-1, nhr-25, nphp-1, nsy-1, nsy-4, osm-12, pbrm-1, pdi-2,
pha-2, pha-4, pkn-1, plx-2, pqn-80, ptp-3, ptrn-1, puf-9, R04B3.2, rabr-1, rho-1, sax-3, sdn-1, sea-2, sec-16A.2, set-16, shn-1, sli-1, sma-1, sma-9, sor-1, spat-3, spc-1, stau-1, sup-26,
sup-37, swan-1, swsn-1, syd-2, syg-1, syg-2, tam-1, tbx-2, ten-1, tlp-1, toca-1, tol-1, ttr-52, ttx-1, twf-2, unc-115, unc-3, unc-39, unc-42, unc-44, unc-5, unc-51, unc-53, unc-6, unc-70,
unc-73, unc-84, unc-86, vab-3, vav-1, W03F9.4, W09D10.5, wts-1, Y105E8B.9, Y71F9AR.2, zag-1, zeel-1, zfp-1, ZK792.7, zoo-1
